Organism: Homo sapiens
Source: DisGeNET, all sources
Class: Mental or Behavioral Dysfunction

Score 0.3 or more (75):
- DRD2 (dopamine receptor D2)
- ACHE (acetylcholinesterase (Yt blood group))
- ADORA2A (adenosine A2a receptor)
- AKT1 (AKT serine/threonine kinase 1)
- AOAH (acyloxyacyl hydrolase)
- ARRB2 (arrestin beta 2)
- BDNF (brain derived neurotrophic factor)
- CDH13 (cadherin 13)
- CENPCP1 (centromere protein C pseudogene 1)
- COMT (catechol-O-methyltransferase)
- CYP2D6 (cytochrome P450 family 2 subfamily D member 6 (gene/pseudogene))
- CD55 (CD55 molecule (Cromer blood group))
- DRD1 (dopamine receptor D1)
- DRD3 (dopamine receptor D3)
- DRD4 (dopamine receptor D4)
- EPHX1 (epoxide hydrolase 1)
- FHIT (fragile histidine triad diadenosine triphosphatase)
- FOS (Fos proto-oncogene, AP-1 transcription factor subunit)
- GABRG2 (gamma-aminobutyric acid type A receptor subunit gamma2)
- GDNF (glial cell derived neurotrophic factor)
- GRM2 (glutamate metabotropic receptor 2)
- GSTM1 (glutathione S-transferase mu 1)
- GSTP1 (glutathione S-transferase pi 1)
- GSTT1 (glutathione S-transferase theta 1)
- NRG1 (neuregulin 1)
- HTR1B (5-hydroxytryptamine receptor 1B)
- HTR3A (5-hydroxytryptamine receptor 3A)
- HTR6 (5-hydroxytryptamine receptor 6)
- MYO5B (myosin VB)
- NOS1 (nitric oxide synthase 1)
- NPY1R (neuropeptide Y receptor Y1)
- OPRM1 (opioid receptor mu 1)
- SERPINA5 (serpin family A member 5)
- PDE4B (phosphodiesterase 4B)
- PDE4D (phosphodiesterase 4D)
- PDE6C (phosphodiesterase 6C)
- PDYN (prodynorphin)
- PLAT (plasminogen activator, tissue type)
- POU5F1 (POU class 5 homeobox 1)
- PRKG1 (protein kinase cGMP-dependent 1)
- MAP2K5 (mitogen-activated protein kinase kinase 5)
- RELA (RELA proto-oncogene, NF-kB subunit)
- SLC6A3 (solute carrier family 6 member 3)
- SLC6A4 (solute carrier family 6 member 4)
- SLC6A9 (solute carrier family 6 member 9)
- SNCA (synuclein alpha)
- PRDM2 (PR/SET domain 2)
- CUBN (cubilin)
- LARGE1 (LARGE xylosyl- and glucuronyltransferase 1)
- PICK1 (protein interacting with PRKCA 1)
- RAPGEF5 (Rap guanine nucleotide exchange factor 5)
- HS3ST4 (heparan sulfate-glucosamine 3-sulfotransferase 4)
- RALY (RALY heterogeneous nuclear ribonucleoprotein)
- ZNF423 (zinc finger protein 423)
- ASTN2 (astrotactin 2)
- ACSL6 (acyl-CoA synthetase long chain family member 6)
- FKBP15 (FKBP prolyl isomerase family member 15)
- PSD3 (pleckstrin and Sec7 domain containing 3)
- AK5 (adenylate kinase 5)
- RGS17 (regulator of G protein signaling 17)
- PCOLCE2 (procollagen C-endopeptidase enhancer 2)
- CCHCR1 (coiled-coil alpha-helical rod protein 1)
- MTARC2 (mitochondrial amidoxime reducing component 2)
- CSMD1 (CUB and Sushi multiple domains 1)
- SMYD3 (SET and MYND domain containing 3)
- MTARC1 (mitochondrial amidoxime reducing component 1)
- ZNF385D (zinc finger protein 385D)
- TRPM3 (transient receptor potential cation channel subfamily M member 3)
- DCSTAMP (dendrocyte expressed seven transmembrane protein)
- USP48 (ubiquitin specific peptidase 48)
- PROKR2 (prokineticin receptor 2)
- SGCZ (sarcoglycan zeta)
- LINGO2 (leucine rich repeat and Ig domain containing 2)
- COL28A1 (collagen type XXVIII alpha 1 chain)
- SH3RF3 (SH3 domain containing ring finger 3)

Disease: Amphetamine Abuse
UMLS: C0236807
